GO term: dUDP biosynthetic process
Species: Escherichia coli K-12
Database: Gene Ontology annotations
Description: The chemical reactions and pathways resulting in the formation of dUDP, deoxyuridine diphosphate (2'-deoxy-5'-uridylyl phosphate).
Identifier: GO:0006227
Synonyms: dUDP anabolism; dUDP biosynthesis; dUDP formation; dUDP synthesis
Parent terms: is a deoxyribonucleoside diphosphate biosynthetic process; is a pyrimidine deoxyribonucleoside diphosphate biosynthetic process; is a pyrimidine deoxyribonucleotide biosynthetic process; is a dUDP metabolic process
Aspect: biological process
Evidence codes: IBA biological aspect of ancestor

Genes annotated directly (3):
- tmk (Tmk): involved in, IBA
- yghR (putative ATP-binding protein YghR): involved in, IBA
- yghT (putative ATP-binding protein YghT): involved in, IBA
